Life stage: 203 min post first-cleavage Ce
Species: Caenorhabditis elegans
Database: WormBase development annotations
Description: The time period encompassing the 203rd minute post first cleavage at 20 Centigrade with respect to Sulston's lineage tree.
Identifier: WBls:0000314
Parent terms: is a occurrent; is a C. elegans life stage occurring during gastrulation; part of gastrulating embryo Ce

Genes expressed at this stage: WBPaper00040986 (112):
- saeg-2 (Suppressor of activated egl-4 protein 2)
- nhr-2 (Nuclear hormone receptor family member nhr-2)
- ceh-36 (Homeobox protein ceh-36)
- ceh-21 (Homeobox protein ceh-21)
- ceh-16 (Homeobox protein engrailed-like ceh-16)
- tlp-1 (Zinc finger protein tlp-1)
- sup-37 (C2H2-type domain-containing protein)
- fkh-4 (Forkhead box protein fkh-4)
- mel-28 (Protein mel-28)
- lsy-27 (Zinc finger protein lsy-27)
- T22C8.3 (C2H2-type domain-containing protein)
- dsl-1 (Delta-like protein dsl-1)
- lgmn-1 (legumain)
- nob-1 (Homeobox protein nob-1)
- dpl-1 (Transcription factor dpl-1)
- dhhc-10 (Palmitoyltransferase)
- alr-1 (Homeobox ARX homolog alr-1)
- lin-13 (Zinc finger protein lin-13)
- madf-10 (MADF domain-containing protein)
- vab-7 (Homeobox protein vab-7)
- sea-1 (T-box transcription factor 18)
- zip-8 (bZIP transcription factor 8)
- pes-1 (Forkhead box protein pes-1)
- sdz-38 (C2H2-type domain-containing protein)
- hlh-16 (BHLH domain-containing protein)
- ttx-3 (LIM/homeobox protein ttx-3)
- sma-9 (Transcription factor sma-9)
- nhr-79 (Nuclear hormone receptor family member nhr-79;Nuclear receptor domain-containing protein)
- tbx-11 (Putative T-box protein 11)
- cwn-1 (Protein Wnt-1)
- tps-2 (Alpha,alpha-trehalose-phosphate synthase;Trehalose-6-phosphate phosphatase C-terminal domain-containing protein)
- hmg-11 (HMG)
- aptf-4 (Transcription factor aptf-4)
- sdz-28 (BTB domain-containing protein)
- attf-2 (AT hook Transcription Factor family)
- gadr-1 (pseudo)
- B0310.2 (C2H2-type domain-containing protein;Putative zinc finger protein B0310.2)
- swsn-7 (ARID domain-containing protein;SWI/SNF chromatin remodeling complex subunit swsn-7)
- mnm-2 (Zinc finger protein mnm-2)
- elt-2 (Transcription factor elt-2)
- pal-1 (Homeobox protein pal-1)
- rbm-26 (C3H1-type domain-containing protein;RRM domain-containing protein)
- lin-26 (Transcription factor lin-26)
- tbx-9 (T-box transcription factor tbx-9)
- dpy-31 (Zinc metalloproteinase dpy-31)
- nfyb-1 (Nuclear transcription factor Y subunit nfyb-1)
- eor-1 (C2H2-type domain-containing protein;Zinc finger protein)
- lin-1 (ETS domain-containing protein)
- lir-2 (C2H2-type domain-containing protein)
- C50F7.5 (Basic proline-rich protein)
- nhr-69 (Nuclear hormone receptor family member nhr-69)
- ZK185.1 (C2H2-type domain-containing protein;Coiled-coil domain-containing protein 52)
- zip-9 (BZIP domain-containing protein)
- his-72 (Histone H3.3 type 2)
- tbx-8 (T-box transcription factor tbx-8)
- isw-1 (Chromatin-remodeling complex ATPase chain isw-1)
- R144.3 (C2H2-type domain-containing protein)
- egl-5 (Homeobox protein egl-5)
- pax-3 (Paired box protein 3 homolog)
- skr-8 (Skp1-related protein)
- nhr-49 (NR LBD domain-containing protein;Nuclear hormone receptor family member nhr-49)
- cnd-1 (Neurogenic differentiation factor 1)
- tbx-38 (T-box protein 38)
- mab-5 (Homeobox protein mab-5)
- glp-1 (glp-1/Notch intracellular domain)
- cep-1 (Transcription factor cep-1)
- mml-1 (BHLH domain-containing protein;Protein WBSCR14 homolog)
- nhr-25 (Nuclear hormone receptor family member nhr-25)
- nhr-67 (Nuclear hormone receptor family member nhr-67)
- C25D7.10 (TPT domain-containing protein)
- moe-3 (CCCH-type zinc finger protein moe-3)
- ceh-27 (Homeobox domain-containing protein)
- rad-54.L2 (Helicase ARIP4;Helicase ATP-binding domain-containing protein)
- pha-4 (Defective pharyngeal development protein 4)
- mep-1 (MOG interacting and ectopic P-granules protein 1)
- attf-4 (AT hook-containing protein attf-4)
- irx-1 (Putative iroquois-class homeodomain protein irx-1)
- pbrm-1 (Bromo domain-containing protein;HMG box domain-containing protein)
- hmg-1.2 (High mobility group protein 1.2)
- hnd-1 (Hand transcription factor 1)
- tbx-35 (T-box transcription factor tbx-35)
- myrf-2 (Myelin regulatory factor homolog 2, N-terminal)
- nhr-68 (NR LBD domain-containing protein;Nuclear hormone receptor family member nhr-68)
- pgp-2 (ABC-type xenobiotic transporter)
- ref-2 (Zinc finger transcription factor ref-2)
- pros-1 (Homeobox protein prospero homolog 1)
- hlh-3 (Helix-loop-helix protein 3)
- nhr-23 (Nuclear hormone receptor family member nhr-23)
- ceh-41 (Homeobox domain-containing protein)
- nhr-57 (Nuclear hormone receptor family member nhr-57)
- unc-130 (Forkhead box protein unc-130)
- elt-1 (GATA-type domain-containing protein;Transcription factor elt-1)
- hlh-1 (Myoblast determination protein 1 homolog)
- elt-6 (Transcription factor elt-6)
- ceh-43 (Homeobox domain-containing protein;Homeobox protein ceh-43)
- ceh-6 (Homeobox protein ceh-6)
- F21D5.9 (C2H2-type domain-containing protein)
- F16B12.6 (DUF7747 domain-containing protein)
- pgp-3 (Multidrug resistance protein pgp-3)
- die-1 (C2H2-type domain-containing protein)
- dmd-4 (Doublesex- and mab-3-related transcription factor dmd-4)
- cdc-5L (Cell division cycle 5-like protein)
- nhr-171 (Nuclear receptor domain-containing protein)
- lin-32 (Protein lin-32)
- egl-27 (Egg-laying defective protein 27;GATA-type domain-containing protein)
- ref-1 (Regulator of fusion ref-1)
- hlh-26 (Helix-loop-helix protein 26)
- lin-11 (Protein lin-11)
- eef-1A.1 (Elongation factor 1-alpha)
- mir-57 (ncRNA)
- hsp-3 (Heat shock 70 kDa protein C)
- lin-39 (Homeobox protein lin-39)
